MAP4K4 (mitogen-activated protein kinase kinase kinase kinase 4)
Homo sapiens, KEA3, ARCHS4.coexp library

Content: genes co-expressed with the kinase across public RNA-seq samples

Co-expressed genes (300):
CSNK1E, NACC1, KIF1C, PLOD1, IGF2R, EVI5L, TNPO2, QKI, PRRC2A, SREBF2, SEPTIN11, CENPB, TRAM2, ZFAND3, PLCG1, PEG10, MAP1A, DLGAP4, MPRIP, HNRNPA3, UBFD1, ZCCHC24, SYNGAP1, GPC1, TRIP12,
ATRN, YWHAG, NCAM1, PPP1R9B, SETD5, NYAP1, FUBP3, WDR82, GRIA1, MMP14, GTF2I, MYH10, MPDZ, PTMS, KIF1A, KIF5C, SLC12A4, GNB1, MAP6, COL1A2, CKAP5, PAFAH1B1, ZBTB12, NLGN2, TMEFF1,
NT5E, PRRC2B, COL6A1, ADAM9, BRSK1, CBX1, YKT6, CLSTN1, FKBP10, TAOK2, RAB11FIP3, DVL3, WNK1, NID1, ZNF609, ZC3H7B, NCOR2, ADAMTS7, CELSR3, NFIX, RAI14, PACS2, TTYH3, SORT1, MAPK8IP1,
FAM171A1, SELENON, COL4A1, SCRN1, GSK3B, FAM168B, UGGT1, PIP4K2B, SFPQ, KHSRP, AFAP1, CHD3, PLXNA1, NDST1, DNAJB2, MAP7D1, SRRM2, AP3D1, APLP2, ECE1, ELAVL3, NSD2, DAAM2, GTF2IP4, ROCK2,
CACNG7, APP, CLIP2, ADD1, LSS, NEFM, PTPRS, KIF3C, PXDN, KPNB1, FN1, TP53INP2, RCOR2, SPTBN1, PAQR6, FGF1, MTURN, NFE2L1, TRIO, TAOK1, BASP1, ARHGEF25, ZNF608, B4GALNT4, KIF5B,
BAG6, AFF4, DENND5A, VIM, DYNC1H1, VAT1, RRBP1, FBXL19, ACIN1, MACF1, DCTN1, CHST3, RBFOX2, ARHGAP35, ATXN7L3, DBN1, CLIC4, RPS6KA2, NEO1, BCAR1, BPNT2, CNTN2, MTSS2, STMN3, MTCL2,
CHD8, FSCN1, PBX2, MTCL1, LARP1, SH3BP5L, SH3PXD2B, FAM168A, PHF2, CHD4, TJP1, SEPTIN3, SERPINH1, NES, ANKRD11, GPR107, TPM4, HNRNPUL2-BSCL2, PIP5K1C, LLGL1, FAM219A, CADM4, SASH1, USP22, FAM171A2,
TIMP2, VAV2, LPAR1, SMARCA4, PKP4, GIT1, PPP3R1, RTN4, ADGRL2, MXRA7, PALM2AKAP2, TCF20, NAV1, HIPK2, SH3PXD2A, SPAG9, DNAJC5, LRRC4B, B4GALT5, MRC2, DCHS1, NACC2, IPO7, DOCK1, ACAP3,
CTNND2, ADGRL1, HS6ST1, LSM14B, ARHGAP23, AGAP1, TCAF1, ATP9A, KIRREL1, CKAP4, MEGF8, PHC2, DAB2IP, PICALM, ILF3, CTIF, SEPTIN2, FAM131B, RERE, TNPO1, SKI, SEPTIN8, HDLBP, NAV2, CDC42BPB,
AFDN, ARHGEF11, EBF3, YBX1, MAP4, APC2, EVC, AP2B1, ZIC1, MGAT5, KIF1B, NCS1, YES1, SPTAN1, FMNL2, DCLK1, EIF3A, DIRAS1, FNDC5, LAMC1, ITGAV, CORO2B, DDX42, DCLK2, ABL1,
BRSK2, NRXN2, DYNLL2, GPSM1, CANX, ATN1, DST, ZMIZ1, ACSL4, WDFY3, B3GAT1, UBE2H, EFNB2, LAMB2, MOBP, CAMSAP2, ANKRD52, MYH9, GDI1, LRP1, CAMSAP1, PTPRA, DPYSL3, CMIP, PTPN11,
NOMO2, ARHGAP21, ZNF664, MDGA1, EXT1, DLG4, RAD23B, LAMB1, SUPT6H, DYNC1LI2, TENM3, MARCKSL1, IGF2BP2, USP7, SH3BP4, BCL2L2, HNRNPUL2, COL4A2, ITGB1, ROBO1, SBF1, TEAD1, MLLT1, CLIP3, ACTN1
